HEMGN (Homo sapiens): relations recorded in MSigDB transcription factor motif sets

HEMGN has its expression controlled by GATA1; RUNX1; STAT5A.